Gene list: PFN1
Species: Homo sapiens
Database: Harmonizome dataset Pathway Commons Protein-Protein Interactions
Description: profilin 1. This gene encodes a member of the profilin family of small actin-binding proteins. The encoded protein plays an important role in actin dynamics by regulating actin polymerization in response to extracellular signals. Deletion of this gene is associated with Miller-Dieker syndrome, and the encoded protein may also play a role in Huntington disease. Multiple pseudogenes of this gene are located on chromosome 1. [provided by RefSeq, Jul 2012] (NCBI Entrez Gene Database, 5216)
Link: http://www.ncbi.nlm.nih.gov/gene/5216
Set type: interacting protein
Association: protein-protein associations from low-throughput or high-throughput protein-protein interaction data
Measurement: association by data aggregation

Genes (1325):
AAK1, AAMP, AARS1, ABAT, ABCE1, ABCF1, ACAA1, ACAA2, ACACA, ACAD9, ACADM, ACADVL, ACAT1, ACLY, ACO2, ACOX1, ACP1, ACSM3, ACTA1, ACTA2, ACTB, ACTBL2, ACTC1, ACTN1, ACTN4,
ACTR2, ACTR3, ADAMTSL4, ADAR, AFDN, AGFG1, AGL, AGO1, AGO2, AHCY, AHNAK, AHSA1, AHSG, AIFM1, AIMP2, AK2, AKAP12, AKR7A2, ALB, ALDH18A1, ALDH1B1, ALDH2, ALDH3A2, ALDH9A1, ALDOA,
ALDOC, ALYREF, AMPD1, ANAPC1, ANK2, ANKFY1, ANKHD1, ANKRD17, ANP32A, ANP32B, ANXA1, ANXA2, ANXA3, ANXA4, ANXA5, ANXA7, AP2A1, AP2B1, AP2M1, AP2S1, AP3D1, APBB1IP, APEX1, APMAP, APOBEC3B,
APOE, APRT, ARCN1, ARF1, ARF3, ARF4, ARF5, ARG1, ARHGAP1, ARL2, ARPC1A, ARPC1B, ARPC2, ARPC3, ARPC4, ARPC5, ASB1, ASB12, ASB2, ASNS, ASS1, ATAD3A, ATF2, ATG16L1, ATG3,
ATG4B, ATG7, ATIC, ATP1A1, ATP1A2, ATP2A2, ATP2A3, ATP5F1A, ATP5F1B, ATP5F1C, ATP5ME, ATP5MG, ATP5PO, ATP6V1G2, ATXN2L, AZGP1, BAG4, BASP1, BCAP31, BCAS2, BCKDHA, BCL2L2-PABPN1, BLVRB, BOLA2, BRIX1,
BSG, BUB3, BYSL, BZW1, C11orf68, C18orf32, C1QBP, C8orf33, CACYBP, CAD, CALM1, CALML5, CALR, CALU, CAND1, CANX, CAP1, CAPN1, CAPNS1, CAPRIN1, CAPZA1, CAPZB, CARM1, CAT, CBL,
CBR1, CBR3, CBS, CBX3, CCAR1, CCT2, CCT3, CCT4, CCT5, CCT6A, CCT7, CCT8, CD2AP, CD44, CDC5L, CDC73, CDK1, CDK2, CDK4, CDK5, CDSN, CFL1, CHCHD3, CHD4, CHMP2A,
CHMP4B, CHTOP, CIRBP, CKAP4, CKB, CLIC1, CLTA, CLTC, CLTCL1, CMA1, CNBP, CNDP2, CNN3, CNOT1, COA6, COASY, COLGALT1, COPA, COPG1, CORO1C, COXFA4, CPAP, CPS1, CPSF1, CPSF6,
CPSF7, CRKL, CRMP1, CRY1, CRY2, CS, CSE1L, CSNK1A1, CSNK2B, CSTA, CSTB, CTNNB1, CTNND1, CTPS1, CTSA, CTSD, CTSG, CTSH, CTTN, CUL3, CUL9, CYC1, CYCS, CYP2C8, CYP4Z2P,
DAGLB, DAP3, DARS1, DAZAP1, DBN1, DCD, DCPH1, DDB1, DDOST, DDX1, DDX17, DDX18, DDX21, DDX24, DDX27, DDX39A, DDX39B, DDX3X, DDX41, DDX42, DDX5, DECR1, DEFA1, DEFA3, DEFA4,
DES, DGAT2L7P, DHX15, DHX16, DHX29, DHX30, DHX36, DHX57, DHX9, DIAPH1, DIMT1, DKC1, DLAT, DLD, DLG5, DLST, DMBT1, DNAAF4, DNAJA1, DNAJA2, DNAJB1, DNAJC10, DNAJC7, DNM1L, DNM2,
DNMT1, DOK1, DOK7, DPF2, DRG1, DSC2, DSG1, DSG4, DSP, DTD1, DUT, DYNC1H1, DYNC1LI1, EBNA1BP2, ECH1, ECPAS, EDC4, EEF1A1, EEF1A1P5, EEF1A2, EEF1B2, EEF1D, EEF1E1, EEF1G, EEF2,
EFTUD2, EIF2AK2, EIF2S1, EIF3A, EIF3B, EIF3C, EIF3D, EIF3E, EIF3I, EIF3K, EIF3L, EIF4A1, EIF4A3, EIF4E, EIF4G1, EIF4G2, EIF4G3, EIF4H, EIF5A, EIF5A2, EIF5AL1, EIF5B, EIF6, ELANE, ELAVL1,
EMD, ENAH, ENO1, ENO2, EPDR1, EPPK1, EPRS1, EPS15L1, ERG28, ERLIN1, ERO1A, ERP29, ESD, ESR1, ESYT1, ETF1, ETFA, EWSR1, EXOSC1, EXOSC10, EXOSC2, EXOSC3, EXOSC4, EXOSC9, EZR,
F7, FAM110A, FAM110B, FAM91A1, FARSB, FASN, FAU, FBL, FERMT2, FERMT3, FH, FIS1, FKBP1A, FKBP4, FLCN, FLG, FLG2, FLNA, FLNB, FLNC, FMNL1, FN1, FNIP1, FOXK1, FOXK2,
FSCN1, FTO, FTSJ3, FUBP1, FUBP3, FUS, FYCO1, G3BP1, G3BP2, G6PD, GABARAP, GABARAPL1, GABARAPL2, GALK1, GANAB, GAPDH, GAPVD1, GAR1, GARS1, GART, GCN1, GDI2, GFAP, GFM1, GGH,
GLA, GLO1, GLRX3, GLS, GLUD2, GM2A, GMPPA, GMPS, GNAI3, GNB1L, GNB2, GNL3, GOLGA7, GOT1, GOT2, GP1BB, GPC4, GPC6, GPHN, GPI, GRB2, GRPEL1, GRSF1, GRWD1, GSN,
GSTK1, GSTP1, GTF2B, GTF2I, GTF3C3, GTF3C4, GTPBP4, GUCY2F, GYG1, GYS1, H1-0, H1-1, H1-10, H1-2, H1-4, H1-5, H1-6, H2AC12, H2AC13, H2AC14, H2AC19, H2AC20, H2AC25, H2AC4, H2AC6,
H2AC7, H2AJ, H2AZ2, H2BC12, H2BC13, H2BC14, H2BC15, H2BC18, H2BC21, H2BC5, H2BC7, H2BC9, H3-4, H4C6, HACD3, HADHA, HADHB, HAT1, HBA2, HBE1, HBG1, HBG2, HBZ, HDHD5, HEATR1,
HEBP2, HERC2, HIP1, HIP1R, HK1, HK2, HLA-B, HMGA1, HMGB1, HMGB2, HNRNPA0, HNRNPA1, HNRNPA2B1, HNRNPA3, HNRNPAB, HNRNPC, HNRNPCL1, HNRNPD, HNRNPDL, HNRNPF, HNRNPH1, HNRNPH2, HNRNPH3, HNRNPK, HNRNPL,
HNRNPM, HNRNPR, HNRNPU, HNRNPUL1, HP1BP3, HPRT1, HSD17B10, HSD17B4, HSDL2, HSP90AA1, HSP90AA2P, HSP90AB1, HSP90AB2P, HSP90B1, HSPA1B, HSPA1L, HSPA4, HSPA4L, HSPA5, HSPA6, HSPA7, HSPA8, HSPA9, HSPB1, HSPD1,
HSPE1, HSPH1, HUWE1, HYOU1, IARS1, IDH1, IDH2, IGF2BP1, IGF2BP2, IGF2BP3, IGF2R, IGHA1, IGHG1, IGHG2, IGHM, IGKC, IGKV1-5, IGLC1, IGLC2, IGLC6, ILF2, ILF3, IMMT, IMPDH2, INPP4B,
INPPL1, IPO5, IPO7, IQGAP1, IQSEC1, IRGQ, IRS4, ISG15, IST1, ITGA2, ITGA4, ITGA5, ITGB1, ITGB4, ITSN2, JUP, KARS1, KBTBD6, KCNH2, KDR, KEAP1, KHSRP, KIDINS220, KIF2C, KLHL12,
KPNA2, KPNA3, KPNA4, KPNB1, KRT1, KRT10, KRT13, KRT14, KRT16, KRT17, KRT18, KRT19, KRT2, KRT24, KRT3, KRT31, KRT33B, KRT35, KRT4, KRT5, KRT6A, KRT6B, KRT6C, KRT7, KRT71,
KRT75, KRT76, KRT77, KRT78, KRT8, KRT80, KRT82, KRT85, KRT9, KYAT3, KYNU, LANCL1, LARP1, LARS1, LDHA, LDHB, LETM2, LGALS1, LGALS3BP, LGALS7B, LGMN, LIG4, LIN7A, LLGL1, LMNA,
LMNB1, LONP1, LRIF1, LRPPRC, LRRC15, LRRC47, LRRC59, LSM2, LSM3, LTF, LTV1, LUC7L2, LYAR, LYPLA1, LYPLA2, LYZ, MACF1, MACROD1, MACROH2A1, MAP1A, MAP1B, MAP1LC3B, MAP1S, MAP4, MAPK1,
MAPK13, MAPRE1, MARCKS, MARK2, MARS1, MATR3, MAX, MBNL1, MCC, MCCC2, MCM2, MCM3, MCM4, MCM5, MCM6, MCM7, MDH2, MDM2, MDN1, MED14, MEMO1, MIF, MMP2, MOGS, MOV10,
MPO, MPP2, MRPL19, MRPL43, MRPL53, MRPS23, MRTO4, MSH6, MSN, MTHFD1, MTPN, MTREX, MYBBP1A, MYC, MYDGF, MYH10, MYH14, MYH9, MYL4, MYL6, MYO18A, MYO1C, MYPOP, NAA15, NAA38,
NACA, NACA4P, NAP1L1, NAP1L4, NAPA, NASP, NAT10, NBR1, NCBP1, NCK1, NCOA7, NDUFA2, NDUFS1, NDUFS3, NEDD4, NEDD8, NEK9, NFKB1, NHERF1, NIF3L1, NIP7, NIPSNAP1, NIPSNAP2, NKRF, NME1,
NME2, NME2P1, NOC3L, NOM1, NONO, NOP2, NOP56, NPEPPS, NPM1, NQO1, NRF1, NSDHL, NSMAF, NSUN2, NTPCR, NUCLEOLIN, NUDC, NUDT1, NUDT16L1, NUDT21, NUMA1, NUP155, NUP205, NUP210, NUP214,
NUP88, NUP93, NXF1, OAT, OPA1, OTUB1, OXSR1, P4HB, PA2G4, PABPC1, PABPC4, PABPN1, PACS1, PAFAH1B3, PAICS, PAIP2, PARP1, PCBD1, PCBP1, PCBP2, PCBP3, PCK2, PCM1, PCMT1, PCNA,
PDCD10, PDCD6, PDCD6IP, PDHA1, PDHB, PDIA3, PDIA4, PDIA6, PDXK, PEBP1, PEF1, PER1, PER2, PES1, PFDN2, PFKL, PFKP, PFN2, PGAM1, PGAM2, PGAM4, PGAM5, PGK1, PGM2, PHB1,
PHB2, PHF5A, PHGDH, PI4KA, PICALM, PIK3CA, PIK3R1, PIK3R2, PIN1, PIP, PKLR, PKM, PKP1, PLCB3, PLEC, PLOD1, PLOD3, PLRG1, PLS3, PMVK, PNP, POF1B, POFUT2, POLR1A, POLR2A,
POLR2E, PPA1, PPIA, PPIB, PPID, PPIF, PPIH, PPIL1, PPP1CA, PPP1CB, PPP1CC, PPP2CA, PPP2R1A, PPP2R2B, PPP2R2D, PPP3CB, PPT1, PRDX1, PRDX2, PRDX3, PRDX4, PRDX5, PRDX6, PRH2, PRKAA1,
PRKAG1, PRKAR2A, PRKCI, PRKCZ, PRKD1, PRKDC, PRMT1, PRMT5, PRPF19, PRPF3, PRPF38B, PRPF39, PRPF6, PRPF8, PRPH, PRRC2C, PRTN3, PRXL2A, PSMA1, PSMA3, PSMA4, PSMA5, PSMA6, PSMA7, PSMB1,
PSMB2, PSMB5, PSMB6, PSMC1, PSMC3, PSMC4, PSMC5, PSMC6, PSMD11, PSMD12, PSMD13, PSMD2, PSMD6, PSMD9, PSME3, PSPC1, PTBP1, PTGES3, PTMA, PTPN1, PTPN11, PTPN23, PUF60, PUM1, PURA,
PUS1, PWP1, PYCR1, PYGB, PYGL, QARS, QKI, QPCT, RAB10, RAB11A, RAB11FIP5, RAB14, RAB15, RAB1A, RAB2A, RAB2B, RAB33B, RAB35, RAB39A, RAB3GAP2, RAB5C, RAB7A, RAC2, RACK1, RAD51,
RAD52, RAE1, RALY, RAN, RANBP1, RANBP2, RANBP6, RAP1B, RAP2C, RARS1, RASSF5, RAVER1, RBBP4, RBBP6, RBM14, RBM28, RBM3, RBM34, RBM39, RBM4, RBM4B, RBMX, RBMXL2, RCBTB1, RCC2,
RCN1, RCN2, RDX, RFC1, RFC2, RFC4, RFC5, RHOC, RHOQ, RIF1, RNMT, RO60, ROCK1, RPA1, RPA3, RPF2, RPL10, RPL10A, RPL10L, RPL11, RPL12, RPL13, RPL13A, RPL14, RPL15,
RPL17, RPL18, RPL18A, RPL19, RPL21, RPL22, RPL23, RPL23A, RPL24, RPL26, RPL26L1, RPL27, RPL27A, RPL28, RPL3, RPL30, RPL31, RPL32, RPL34, RPL35, RPL35A, RPL36, RPL37A, RPL38, RPL4,
RPL5, RPL6, RPL7, RPL7A, RPL7L1, RPL8, RPLP0, RPLP1, RPLP2, RPN1, RPS10, RPS11, RPS13, RPS14, RPS15A, RPS16, RPS17, RPS18, RPS19, RPS2, RPS20, RPS21, RPS23, RPS24, RPS25,
RPS26, RPS27, RPS27A, RPS28, RPS3, RPS3A, RPS4X, RPS5, RPS6, RPS7, RPS8, RPS9, RPSA, RPTN, RRP1, RRP12, RRS1, RSL1D1, RTCB, RTN4, RTRAF, RUVBL1, RUVBL2, S100A10, S100A11,
S100A16, S100A2, S100A7, S100A8, S100A9, SACK1H, SAFB, SAFB2, SAMHD1, SAR1B, SARS1, SART3, SCAP, SCRIB, SDCBP, SDHA, SDHB, SEC13, SEC22B, SEC23A, SEC23B, SEC24A, SEC24B, SEC24C, SEC31A,
SEC61B, SEPTIN7, SERBP1, SERPINB13, SERPINB2, SERPINB3, SERPINB4, SERPINH1, SET, SF1, SF3B1, SF3B3, SF3B4, SFN, SFPQ, SFXN1, SHMT1, SHMT2, SIN3A, SLC16A1, SLC25A12, SLC25A13, SLC25A3, SLC25A5, SLC25A6,
SLC2A1, SLC3A2, SLIRP, SLK, SMARCA4, SMARCA5, SMARCB1, SMARCC1, SMARCC2, SMC1A, SND1, SNRNP200, SNRNP27, SNRNP70, SNRPA, SNRPA1, SNRPB, SNRPC, SNRPD1, SNRPD2, SNRPD3, SNRPE, SNRPF, SNRPG, SNU13,
SNX24, SNX3, SPRR2E, SPTAN1, SPTBN1, SQOR, SQSTM1, SRC, SRI, SRM, SRP14, SRP9, SRPK1, SRPRB, SRRM2, SRRT, SRSF1, SRSF10, SRSF11, SRSF2, SRSF3, SRSF4, SRSF5, SRSF6, SRSF7,
SRSF9, SSB, SSBP1, SSR4, SSRP1, STAT1, STAT2, STAT5B, STBD1, STIP1, STK3, STK4, STMN1, STOM, STON2, STOX2, STRAP, STRBP, STUB1, SUMO1, SUPT16H, SYK, SYNCRIP, SYNE1, TACSTD2,
TAF1, TAF15, TAGLN2, TARDBP, TARS1, TBC1D15, TBC1D2B, TCERG1, TCP1, TEFM, TENM3, TEX10, TF, TFAM, TFG, TFRC, TGM1, TGM3, THOC6, TIA1, TIAL1, TIMM44, TIMM50, TIMM9, TKT,
TLE1, TLN1, TMC1, TMED10, TMEM160, TMPO, TMX1, TNPO1, TNPO2, TNRC6B, TOMM34, TOP1, TOP2A, TPI1, TPM1, TPM3, TPM4, TPR, TRA2A, TRAP1, TRIM21, TRIM25, TRIM28, TRIM45, TSLIG3A,
TSR1, TSR2, TTBK2, TTC9C, TTLL12, TTN, TUBA1A, TUBA1B, TUBA1C, TUBA3C, TUBA4A, TUBB, TUBB1, TUBB2A, TUBB3, TUBB4B, TUBB6, TUFM, TUT4, TXN, TXNDC5, TYMS, U2AF1, U2AF2, U2SURP,
UBA1, UBA5, UBA52, UBAP2L, UBC, UBE2L3, UBE2M, UBL5, UCHL5, UCK2, UGDH, UNC119, UNC80, UPF1, UQCRC1, UQCRC2, UTP18, VAMP8, VAPA, VARS1, VASP, VCAM1, VCL, VCP, VDAC1,
VDAC2, VDAC3, VIM, VIPR1, VPS13B, VPS35, VPS45, VSIG8, VTA1, VTN, WASF1, WASL, WBP2, WDFY3, WDR1, WDR11, WDR36, WDR45B, WDR48, WDR5, WDR62, WDR77, WIPF2, XPNPEP3, XPO5,
XPO6, XRCC5, XRCC6, XRN2, YAE1, YARS1, YBX1, YBX3, YES1, YTHDC2, YTHDF2, YWHAB, YWHAE, YWHAG, YWHAQ, YWHAZ, ZC3H4, ZC3HAV1L, ZNF16, ZNF207, ZNF326, ZNF510, ZNF638, ZNFX1, ZYX
